Transcription factor: ZNF468 (zinc finger protein 468)
Species: Homo sapiens
Database: DoRothEA, low-confidence levels D and E
Confidence scale: A (highest, curated) to E (lowest, predicted from motifs or co-expression)

Confidence E, positive mode of regulation (399):
ABCD3, ABHD17B, ABHD3, ABRAXAS2, ACBD5, ACP1, ACTL6A, ADAM10, ADSS2, AFTPH, AGGF1, AGPAT5, AIRIM, ALG2, ANKEF1, ANKRD17, AP1AR, AP1G1, AP1S3, AP3M1, AP5M1, AQR, AREL1, ARFGEF1, ASB7,
ATG3, ATP6V1A, ATXN7L3B, AVL9, BAG5, BAZ1A, BCL10, BORA, BTF3L4, C1GALT1C1, C21orf91, C3orf38, C5orf22, C6orf120, C6orf62, CAAP1, CANT1, CARD6, CASK, CASP8, CCDC43, CCDC47, CCT5, CCT8, CDC5L,
CEBPZ, CEP76, CEP85, CEPT1, CERT1, CHAMP1, CHD7, CHMP4C, CHUK, CIAO2A, CISD2, CLCN3, CMAS, CMTM6, CMTR2, CNDP2, CNOT1, CNOT11, CNOT6, COG2, COG3, COIL, COMMD2, COP1, COPB1,
COPB2, COPG1, CPD, CRAMP1, CRNKL1, CSNK1G1, CSNK1G3, CSNK2A1, CTR9, CYRIB, DARS2, DBR1, DCAF12, DCAF7, DCPH1, DDX52, DENND2D, DERA, DERL1, DERL2, DHX32, DIP2B, DNAAF2, DNAJC14, DNAJC16,
DR1, DTX3L, EAF1, ECT2, EDEM2, EDEM3, EFL1, EFTUD2, EIF2AK1, ELF1, ELOA, ENOPH1, EPB41, ERGIC3, ERLIN1, ERMP1, ESF1, EXOC5, EXOC8, F11R, FAM120A, FANCF, FASTKD3, FBXO22, FBXO34,
FBXO45, FBXO5, FNBP1L, FRRS1, FSAF1, GALNT3, GCC1, GDI2, GFPT1, GMNN, GNPNAT1, GOLGA5, GOLPH3L, GPATCH11, GRSF1, GSR, GTF2E1, GTF2H3, GTF3C4, GUF1, GXYLT1, HACD2, HAUS2, HNRNPF, HUS1,
IFNAR1, IL10RB, IL17RA, INIP, INTS14, IRAK4, IVNS1ABP, JKAMP, KICS2, KLHL2, LACTB, LAMP2, LCORL, LEO1, LETM1, LLPH, LNX2, LYPLA1, LYRM2, MAP7, MAPK13, MARS2, MAT2B, MDM2, MESD,
METTL13, METTL2A, MFAP3, MGME1, MIA3, MICU2, MIOS, MIS12, MLX, MOB1A, MON1B, MPHOSPH10, MPZL3, MRPL44, MRPL50, MRPS22, MRPS30, MRPS35, MTERF1, MTF1, MTFR1, MTIF2, NANP, NARS2, NAT1,
NDC1, NDFIP2, NGLY1, NIF3L1, NIPA2, NKAPD1, NOL11, NOL8, NRAS, NUDT15, NUDT19, NUP50, NXT2, OBI1, OSBP, OXSM, PALB2, PANK3, PARG, PATJ, PDCD10, PDCD6IP, PDCL, PDE12, PDS5A,
PEX13, PGBD2, PGGT1B, PIGF, PIGM, PIGW, PLPP6, PLS1, PNPO, POLR1B, POLR2D, PPP1R14A, PRDM4, PRKCI, PRMT6, PROSER1, PRPF40A, PRR14L, PRRC1, PSEN1, PTBP3, PTER, PTPRF, PUS7, PWWP2A,
QTRT2, RAB14, RAB22A, RAB3IP, RAE1, RALGAPB, RAMAC, RANBP6, RBBP8, RBM47, RCC1, RER1, RFWD3, RMI1, RNF6, RNF8, RP2, RPIA, RPL7L1, SACM1L, SAR1B, SBNO1, SEC23B, SEL1L3, SEPHS2,
SERINC5, SGPL1, SHQ1, SIKE1, SINHCAF, SIRAL1, SLC25A24, SLC25A46, SLC26A2, SLC30A5, SLC30A6, SLC30A7, SLC35A3, SLC35F5, SLC39A9, SLC61A1, SLC67A2, SMARCC1, SMG8, SMIM15, SNAP23, SPCS3, SPPL2A, SPRING1, SPRTN,
SPTLC2, SRPK1, SRSF9, SS18L2, SSR1, STAM, STAM2, STARD7, STRBP, STT3B, SUV39H2, SUZ12, TBK1, TBL2, TDP2, TET3, TFAM, TFB2M, TGDS, THUMPD3, TIGD2, TIPRL, TM9SF2, TMCO1, TMED2,
TMED5, TMEM167A, TMEM184C, TMEM33, TMEM41A, TMEM87A, TMEM87B, TMEM9B, TMX1, TOM1L1, TOP1, TOPBP1, TOR1B, TPMT, TRAM1, TRIM11, TRMT2B, TRMT5, TSN, TSPAN13, TVP23B, TXNDC12, UBE2K, UBE2Q1, UBE3C,
UHMK1, UMPS, USP1, USP8, UTP23, UTP25, VCF1, VHL, VPS26C, VPS4B, VTA1, WAPL, WDR12, WIPF2, XPOT, YIPF1, ZBED4, ZBTB33, ZBTB35, ZBTB6, ZCCHC10, ZDHHC13, ZDHHC2, ZDHHC20, ZNF101,
ZNF195, ZNF217, ZNF225, ZNF267, ZNF28, ZNF430, ZNF440, ZNF45, ZNF473, ZNF480, ZNF485, ZNF486, ZNF557, ZNF561, ZNF670, ZNF675, ZNF701, ZNF770, ZNF813, ZNF816, ZNF845, ZNF92, ZNRF2, ZSCAN29
